CCDC93 (Homo sapiens): relations recorded in curated interaction databases

CCDC93 interacts with ANLN (BioGRID) [PMID 31586073]; BMAL1 (IntAct/BioGRID) [PMID 27173435]; BMI1 (BioGRID) [PMID 35271311]; CAPZB (BioGRID) [PMID 35271311]; CAVIN1 (IntAct/BioGRID) [PMID 27173435]; CCDC22 (IntAct/BioGRID) [PMID 25355947, 26344197, 26496610, 28514442, 29778605, 33961781 and 2 more]; CCHCR1 (IntAct/BioGRID) [PMID 27173435]; CLOCK (IntAct/BioGRID) [PMID 27173435]; CNKSR3 (BioGRID) [PMID 33961781]; COMMD1 (IntAct/BioGRID) [PMID 25355947, 26496610, 28514442, 29778605, 33961781, 35271311 and 1 more]; COMMD10 (IntAct/BioGRID) [PMID 25355947, 26344197, 26496610, 28514442, 33961781, 35271311 and 1 more]; COMMD2 (IntAct/BioGRID) [PMID 25355947, 26344197, 26496610, 28514442, 33961781, 35271311 and 1 more]; COMMD3 (IntAct/BioGRID) [PMID 25355947, 26186194, 26496610, 28514442, 30833792, 33961781 and 1 more]; COMMD4 (IntAct/BioGRID) [PMID 25355947, 26186194, 28514442, 33961781, 35271311, 37172566]; COMMD5 (IntAct/BioGRID) [PMID 25355947, 26496610, 33961781, 35271311, 37172566]; COMMD6 (IntAct/BioGRID) [PMID 25355947, 26496610, 28514442, 33961781, 35271311, 37172566]; COMMD7 (IntAct/BioGRID) [PMID 25355947, 26496610, 35271311, 37172566]; COMMD8 (IntAct/BioGRID) [PMID 25355947, 26496610, 28514442, 33961781, 35271311, 37172566]; COMMD9 (IntAct/BioGRID) [PMID 25355947, 26496610, 35271311, 37172566]; CPSF7 (IntAct/BioGRID) [PMID 26496610]; DENND10 (IntAct/BioGRID) [PMID 26496610, 28514442, 33961781, 35271311, 37172566]; DHX36 (IntAct/BioGRID) [PMID 26496610]; DZIP3 (IntAct/BioGRID) [PMID 27173435]; EIPR1 (IntAct/BioGRID) [PMID 27173435]; EXOC1 (IntAct/BioGRID) [PMID 17043677, 31413325].
CCDC93 interacts with EZH2 (IntAct/BioGRID) [PMID 26496610]; FAM167A (IntAct/BioGRID) [PMID 28514442]; FXR1 (IntAct/BioGRID) [PMID 26496610]; GIT2 (IntAct/BioGRID) [PMID 27173435]; GOLGA5 (IntAct/BioGRID) [PMID 27173435]; GOLGB1 (IntAct/BioGRID) [PMID 26496610]; GRIPAP1 (IntAct/BioGRID) [PMID 27173435]; H2BC9 (IntAct/BioGRID) [PMID 30021884]; HAUS6 (IntAct/BioGRID) [PMID 27173435]; HMG20A (IntAct/BioGRID) [PMID 27173435]; HNF4A (BIND) [PMID 14988562]; HNRNPC (IntAct/BioGRID) [PMID 26496610]; INSYN1 (BioGRID) [PMID 33961781]; JADE2 (IntAct/BioGRID) [PMID 26186194, 28514442, 33961781]; JUN (IntAct/BioGRID) [PMID 27173435]; KDM1A (IntAct/BioGRID) [PMID 27173435]; KIF2B (IntAct/BioGRID) [PMID 28514442, 33961781]; KNSTRN (BioGRID) [PMID 33961781]; KRT31 (BioGRID) [PMID 25416956]; KRT38 (BioGRID) [PMID 33961781]; KRT40 (BioGRID) [PMID 25416956]; LINC00839 (BioGRID) [PMID 30631154]; LTBR (IntAct/BioGRID) [PMID 26186194, 28514442, 33961781]; LTN1 (IntAct/BioGRID) [PMID 26496610]; MAX (IntAct/BioGRID) [PMID 27173435].
CCDC93 interacts with MNS1 (BioGRID) [PMID 26344197]; MYC (BioGRID) [PMID 29467282]; NCKAP5L (IntAct/BioGRID) [PMID 27173435]; NOTCH2NLA (BioGRID) [PMID 25416956]; NTRK1 (BioGRID) [PMID 25921289]; NUF2 (IntAct/BioGRID) [PMID 27173435]; NUP62 (BioGRID) [PMID 33961781]; ODAD1 (BioGRID) [PMID 33961781]; OIP5 (IntAct/BioGRID) [PMID 27173435]; OR13G1 (BioGRID) [PMID 33961781]; PACSIN3 (BioGRID) [PMID 35271311]; PDK1 (IntAct/BioGRID) [PMID 26496610]; PHF21A (IntAct/BioGRID) [PMID 27173435]; PHLDB3 (IntAct/BioGRID) [PMID 27173435]; PKN3 (IntAct/BioGRID) [PMID 27173435]; PRC1 (BioGRID) [PMID 31586073]; PSMC3 (IntAct/BioGRID) [PMID 26496610]; PSMD9 (IntAct/BioGRID) [PMID 27173435]; RABGAP1L (IntAct/BioGRID) [PMID 27173435]; RABGEF1 (IntAct/BioGRID) [PMID 27173435]; RANGAP1 (BioGRID) [PMID 35271311]; RCC1 (BioGRID) [PMID 35271311]; RCOR1 (IntAct/BioGRID) [PMID 27173435]; RIGI (BioGRID) [PMID 32513696]; RPRD1A (IntAct/BioGRID) [PMID 27173435].
CCDC93 interacts with STMN2 (BioGRID) [PMID 33961781]; TFPT (IntAct/BioGRID) [PMID 27173435]; THAP11 (IntAct/BioGRID) [PMID 27173435]; TMEM248 (IntAct/BioGRID) [PMID 26496610]; TRAF3IP1 (IntAct/BioGRID) [PMID 17043677, 31413325]; TRIM67 (BioGRID) [PMID 36215168]; TUFT1 (IntAct/BioGRID) [PMID 27173435]; VIRMA (BioGRID) [PMID 29507755]; VPS26C (IntAct/BioGRID) [PMID 26496610, 33961781, 35271311, 37172566]; VPS29 (IntAct/BioGRID) [PMID 26496610, 28514442, 33961781, 35271311, 37172566]; VPS35 (IntAct) [PMID 24980502]; VPS35L (IntAct/BioGRID) [PMID 25355947, 26496610, 35271311, 37172566]; VPS50 (IntAct/BioGRID) [PMID 27173435]; VPS51 (IntAct/BioGRID) [PMID 27173435]; VPS53 (IntAct/BioGRID) [PMID 27173435]; WASHC1 (BioGRID) [PMID 35271311]; WASHC2A (IntAct) [PMID 25355947]; WASHC2C (BioGRID) [PMID 22070227]; WASHC4 (BioGRID) [PMID 35271311]; WHAMMP3 (BioGRID) [PMID 33961781]; YEATS4 (IntAct/BioGRID) [PMID 27173435]; ZIC4 (IntAct/BioGRID) [PMID 26496610]; ZRANB1 (BioGRID) [PMID 35944360]; ZUP1 (BioGRID) [PMID 29576527].
CCDC93 is in a complex with CCDC22 (IntAct/CORUM) [PMID 14681455, 15799966, 25355947, 28544880, 34943955]; COMMD1 (IntAct/CORUM) [PMID 5355947, 14681455, 15799966, 25355947, 28544880, 34943955]; COMMD10 (IntAct/CORUM) [PMID 14681455, 15799966, 25355947, 28544880, 34943955]; COMMD2 (IntAct/CORUM) [PMID 14681455, 15799966, 25355947, 28544880, 34943955]; COMMD3 (IntAct/CORUM) [PMID 14681455, 15799966, 25355947, 28544880, 34943955]; COMMD4 (IntAct/CORUM) [PMID 14681455, 15799966, 25355947, 28544880, 34943955]; COMMD5 (IntAct/CORUM) [PMID 14681455, 15799966, 25355947, 28544880, 34943955]; COMMD6 (IntAct/CORUM) [PMID 14681455, 15799966, 25355947, 28544880, 34943955]; COMMD7 (IntAct/CORUM) [PMID 14681455, 15799966, 25355947, 28544880, 34943955]; COMMD8 (IntAct/CORUM) [PMID 14681455, 15799966, 25355947, 28544880, 34943955]; COMMD9 (IntAct/CORUM) [PMID 14681455, 15799966, 25355947, 28544880, 34943955]; DENND10 (IntAct) [PMID 14681455, 15799966, 28544880, 34943955]; VPS26C (IntAct) [PMID 14681455, 15799966, 28544880, 34943955]; VPS29 (IntAct) [PMID 14681455, 15799966, 28544880, 34943955]; VPS35L (IntAct/CORUM) [PMID 5355947, 14681455, 15799966, 25355947, 28544880, 34943955]; WASHC1 (CORUM) [PMID 25355947]; WASHC2C (CORUM) [PMID 25355947].